Organism: Mus musculus
Source: Alliance of Genome Resources disease annotations
Evidence codes: IEA electronic annotation

Associated genes (16):
- Ambp (alpha 1 microglobulin/bikunin precursor): marker via orthology, IEA based on AMBP (Hsa), Ambp (Rno)
- Bglap (bone gamma carboxyglutamate protein): marker via orthology, IEA based on BGLAP (Hsa)
- Bglap2 (bone gamma-carboxyglutamate protein 2): marker via orthology, IEA based on BGLAP (Hsa)
- Bglap3 (bone gamma-carboxyglutamate protein 3): marker via orthology, IEA based on BGLAP (Hsa)
- Ca2 (carbonic anhydrase 2): marker via orthology, IEA based on Ca2 (Rno)
- Casr (calcium-sensing receptor): implicated via orthology, IEA based on CASR (Hsa)
- Cd44 (CD44 antigen): marker via orthology, IEA based on Cd44 (Rno)
- F2 (coagulation factor II): marker via orthology, IEA based on F2 (Rno) | implicated via orthology, IEA based on F2 (Hsa)
- Fn1 (fibronectin 1): marker via orthology, IEA based on Fn1 (Rno) | implicated via orthology, IEA based on FN1 (Hsa)
- Il1rn (interleukin 1 receptor antagonist): implicated via orthology, IEA based on IL1RN (Hsa)
- Mgp (matrix Gla protein): implicated via orthology, IEA based on Mgp (Rno)
- Mpo (myeloperoxidase): marker via orthology, IEA based on MPO (Hsa)
- Oxgr1 (oxoglutarate (alpha-ketoglutarate) receptor 1): implicated via orthology, IEA based on OXGR1 (Hsa)
- Pth (parathyroid hormone): marker via orthology, IEA based on PTH (Hsa)
- Slc26a1 (solute carrier family 26 (sulfate transporter), member 1): implicated via orthology, IEA based on SLC26A1 (Hsa)
- Spp1 (secreted phosphoprotein 1): marker via orthology, IEA based on Spp1 (Rno) | implicated via orthology, IEA based on SPP1 (Hsa)

Further genes annotated to more specific terms (6):
Clcn5, Nherf1, Nherf2, Nherf4, Pdzk1, Slc34a1

Disease: calcium oxalate nephrolithiasis
A nephrolithiasis that is characterized by characterized by stones composed of calcium oxalate and that has material basis in compound heterozygous mutation in the SLC26A1 gene on chromosome 4p16.
Identifier: DOID:0080652
Synonyms: calcium oxalate urolithiasis; CAON
Parent terms: is a nephrolithiasis
Child terms with annotated genes: hypophosphatemic nephrolithiasis/osteoporosis (5); X-linked nephrolithiasis type I (1)
